transaldolase activity
Xenopus tropicalis, Gene Ontology annotations

Catalysis of the reaction: sedoheptulose 7-phosphate + D-glyceraldehyde 3-phosphate = D-erythrose 4-phosphate + D-fructose 6-phosphate.

Identifier: GO:0004801
Synonyms: sedoheptulose-7-phosphate:D-glyceraldehyde-3-phosphate glyceronetransferase activity
Parent terms: is a transketolase or transaldolase activity
Aspect: molecular function
Evidence codes: IBA biological aspect of ancestor; IEA electronic annotation

Genes annotated directly (2):
- LOC105947067 (transaldolase): enables, IEA; IBA
- taldo1 (transaldolase 1): enables, IEA; IBA
